JIL-1 (JIL-1 kinase) (part 1 of 2)
Drosophila melanogaster, GTRD 18.06

Method: at least one ChIP-seq meta-cluster of the factor in the promoter, -1000 to +100 bp from the transcription start site

Bound genes (4969):
14-3-3epsilon, 14-3-3zeta, 4E-T, a, a6, Aasdh, Aatf, Abcd1, Abcd3, abd-A, Abl, Abp1, abs, Ac76E, Acat2, Acbp1, ACC, AcCoAS, Ace, achi, Ack-like, Acn, ACOX1, acs, Acsl,
Act42A, Act5C, Actn, Actn3, ACXD, Acyp2, Ada2b, Ada3, Adar, Adck1, ADD1, Adf1, Adgf-A, Adgf-A2, AdipoR, Adk2, Adss, Aduk, Afg3l2, aft, Afti, AGBE, ago, AGO1, Agpat1,
Agpat2, Agpat4, Agps, agt, Ahcy, AIMP1, AIMP3, Ak3, Ak6, AkhR, Akr1B, Akt, AlaRS-m, alc, Ald1, Aldh-III, Aldh7A1, Alg-2, Alg1, Alg13, Alg2, Alg3, Alg9, Alh, alien,
ALiX, AlkB, Alms1a, Alp1, Alp12, alph, alpha-Cat, alpha-Est10, alpha-Est9, alpha-Man-Ia, alpha-Man-Ib, alpha-Man-IIb, alpha-Spec, alphaKap4, alphaSnap, alphaTub84B, alphaTub84D, Alr, alt, AMPdeam, Amph, AMPKalpha, amrt, ana2, ana3,
anchor, angel, Ank, Ankle2, anne, anox, Anp, Ant2, AnxB11, AnxB9, aop, aos, ap, AP-1gamma, AP-1sigma, AP-2alpha, Apc, aPKC, apolpp, app, Appl, Aprt, Aps, apt, Apt1,
Aptx, AQP, aralar1, Arc1, Arf1, Arf4, ArfGAP3, Arfip, Arfrp1, Argk2, Argp, ArgRS, ari-1, ari-2, Arl2, Arl4, Arl6IP1, armi, Arms, Arp10, Arp3, Arp53D, Arpc1, Arpc3B, arr,
Art1, Art3, Art4, Art7, Art8, Arv1, arx, Asap, Asator, Asciz, asf1, ash1, ash2, asl, asp, ASPP, AspRS, asrij, asRNA:CR42254, asRNA:CR42871, asRNA:CR43257, asRNA:CR43425, asRNA:CR43463, asRNA:CR43467, asRNA:CR43470,
asRNA:CR43609, asRNA:CR43629, asRNA:CR43833, asRNA:CR43889, asRNA:CR43898, asRNA:CR44019, asRNA:CR44031, asRNA:CR44107, asRNA:CR44169, asRNA:CR44179, asRNA:CR44291, asRNA:CR44293, asRNA:CR44367, asRNA:CR44375, asRNA:CR44381, asRNA:CR44653, asRNA:CR44690, asRNA:CR44840, asRNA:CR44843, asRNA:CR44850, asRNA:CR44866, asRNA:CR44962, asRNA:CR44969, asRNA:CR44972, asRNA:CR44982,
asRNA:CR44989, asRNA:CR44996, asRNA:CR45009, asRNA:CR45108, asRNA:CR45135, asRNA:CR45142, asRNA:CR45479, asRNA:CR45481, asRNA:CR45518, asRNA:CR45612, asRNA:CR45714, asRNA:CR45873, asRNA:CR45891, asRNA:CR45895, asRNA:CR45924, asRNA:CR45928, asRNA:CR46005, asRNA:CR46070, asRNA:CR46082, asRNA:CR46093, asRNA:CR46104, asRNA:CR46263, ast, AstA-R1, AstC,
Asx, Atac2, Atat, ATbp, Atet, Atf3, Atg1, Atg13, Atg14, Atg16, Atg18a, Atg18b, Atg2, Atg3, Atg5, Atg6, Atg8a, Atg9, atl, Atox1, ATP6AP2, ATP7, ATP8A, ATP8B, Atpalpha,
ATPsynB, ATPsynbeta, ATPsynC, ATPsynD, ATPsyndelta, ATPsynE, ATPsynF, ATPsyngamma, ATPsynO, Atu, Atx2, Atxn7, aurA, aus, aux, ave, Axn, Axs, Axud1, B4, B52, bab2, babo, Bacc, baf,
Baldspot, ball, bam, bark, baz, bbc, bbg, BBIP1, BBS1, bbx, bc10, BCAS2, Bcat, bcd, bchs, BckdhA, BckdhB, BCL7-like, bcn92, Bdbt, bdg, be, BEAF-32, beat-Ia, beat-IIIc,
beg, bel, Bem46, ben, Best1, Bet3, Bet5, beta-Man, beta-PheRS, beta4GalNAcTA, beta4GalNAcTB, beta4GalT7, betaCOP, betaTub56D, BG642312, Bgb, bgm, bi, BI-1, bic, BicD, Bicra, bigmax, Bin1, bin3,
bip1, bisc, Blos4, blot, blow, blp, blw, Bmcp, bmm, BNIP3, bnl, boca, bocks, BOD1, Boh2, bol, bon, Boot, bora, BORCS5, BORCS6, BORCS7, botv, bowl, Br140,
Brca2, Bre1, Bro, Brr2, Bruce, brun, brv3, BRWD3, brwl, bs, bsd, bsf, Bsg, BTBD9, BtbVII, btd, BthD, Btk, btn, Btnd, btz, Bub1, Buffy, bug, BuGZ,
Bulli, bun, bves, bwa, Bx, Bx42, by, bys, c(2)M, c(3)G, c11.1, c12.1, c12.2, C15, C1GalTA, C3G, ca, cact, cad, Cad87A, Cadps, Caf1-105, Caf1-180, CAHbeta, cal1,
CalpA, CalpB, Calr, Cals, Cam, CaMKII, Camp, cana, CanB2, Cap-G, Cap-H2, Caper, Capr, caps, car, cas, CASK, Cat, caup, cav, Cbl, Cbp20, Cbs, cbt, Ccdc114,
CCDC53, Ccdc85, CCHa1-R, CCT1, CCT2, CCT4, CCT5, CCT8, Ccz1, CD98hc, CDase, Cdc14, Cdc27, Cdc2rk, Cdc37, Cdc45, Cdc50, Cdc6, Cdc7, Cdep, CdGAPr, cdi, Cdk12, Cdk2, CDK2AP1,
Cdk4, cdm, Cds, ced-6, CenG1A, Cenp-C, Cep135, Cep164, Cep97, Cerk, cert, Cf2, Cftr, cg, CG10011, CG10026, CG10038, CG10055, CG10068, CG10098, CG10137, CG10139, CG10147, CG10171, CG10177,
CG10185, CG10195, CG10209, CG10232, CG10254, CG10265, CG10274, CG10283, CG10286, CG10332, CG10336, CG10338, CG10343, CG10347, CG10353, CG10366, CG10376, CG10383, CG10395, CG10417, CG10418, CG10428, CG10433, CG10444, CG10445,
CG10462, CG10465, CG10466, CG10467, CG10492, CG10512, CG10516, CG10543, CG10561, CG10565, CG10576, CG10581, CG10600, CG10602, CG10616, CG10628, CG10631, CG10646, CG10731, CG10738, CG1074, CG10803, CG10809, CG10853, CG10863,
CG10874, CG10898, CG10914, CG10931, CG10939, CG10947, CG10959, CG10962, CG10973, CG11007, CG1103, CG11030, CG11044, CG1105, CG11050, CG11076, CG11089, CG11095, CG11109, CG11110, CG11123, CG11127, CG11141, CG11149, CG11151,
CG1116, CG11180, CG11247, CG11257, CG11263, CG11267, CG11279, CG11309, CG11333, CG11334, CG11342, CG11353, CG11360, CG11362, CG11367, CG11396, CG11398, CG11403, CG1142, CG11444, CG11454, CG11456, CG1146, CG11474, CG11523,
CG11537, CG11583, CG11590, CG11596, CG11608, CG11617, CG11638, CG11655, CG11674, CG11686, CG11714, CG1172, CG11737, CG11756, CG11777, CG11779, CG11788, CG11790, CG11811, CG11815, CG11825, CG11828, CG11839, CG11857, CG11882,
CG11883, CG11885, CG11899, CG11906, CG11927, CG11961, CG11964, CG11970, CG11975, CG11980, CG11983, CG12010, CG12024, CG12025, CG12054, CG12065, CG12075, CG12081, CG12093, CG12112, CG12118, CG12121, CG12123, CG12134, CG12159,
CG12194, CG12204, CG12219, CG12236, CG12237, CG12241, CG1227, CG12290, CG12321, CG12325, CG12343, CG12384, CG12391, CG12395, CG12499, CG12541, CG12560, CG12567, CG12576, CG12617, CG12643, CG1265, CG12698, CG12702, CG1271,
CG12713, CG12728, CG12730, CG12768, CG12811, CG12818, CG12828, CG12848, CG12849, CG12851, CG12877, CG12895, CG12896, CG12909, CG12920, CG12929, CG12942, CG12974, CG12986, CG12991, CG13001, CG13004, CG13005, CG13045, CG1307,
CG13077, CG13084, CG13085, CG13086, CG13088, CG1309, CG13096, CG13123, CG13148, CG13151, CG1316, CG13175, CG13177, CG13185, CG13192, CG13284, CG13293, CG13295, CG13319, CG13326, CG13339, CG13365, CG13367, CG13373, CG13380,
CG13430, CG1344, CG13484, CG13501, CG13531, CG1354, CG13551, CG13560, CG13585, CG13599, CG1360, CG13603, CG13609, CG13630, CG13631, CG13689, CG13692, CG13707, CG1371, CG13748, CG13751, CG13760, CG13784, CG13806, CG13810,
CG13813, CG13868, CG13893, CG13896, CG13907, CG13912, CG13917, CG13928, CG13933, CG13949, CG13955, CG13970, CG13982, CG13994, CG14043, CG14052, CG14074, CG14085, CG14100, CG14130, CG14135, CG1416, CG14182, CG14186, CG14196,
CG14200, CG14207, CG14210, CG14220, CG14223, CG14230, CG14232, CG14244, CG14252, CG14253, CG14270, CG14292, CG14309, CG14312, CG14322, CG14326, CG14339, CG14352, CG1440, CG14401, CG14408, CG14411, CG14414, CG14434, CG14450,
CG14464, CG14478, CG14480, CG14502, CG14545, CG14561, CG14609, CG14610, CG14621, CG14629, CG14630, CG14635, CG14641, CG14645, CG14646, CG14647, CG14650, CG14657, CG14664, CG1468, CG14683, CG14693, CG14696, CG14710, CG14712,
CG14715, CG14721, CG14757, CG14762, CG14795, CG14852, CG1486, CG14860, CG14883, CG14903, CG1492, CG14965, CG14968, CG14969, CG14971, CG14982, CG14985, CG14990, CG14995, CG15011, CG15012, CG15025, CG15073, CG15082, CG15083,
CG15097, CG15098, CG15111, CG15117, CG15118, CG15120, CG1513, CG15141, CG15160, CG15208, CG15211, CG15213, CG15237, CG15279, CG1532, CG15347, CG15356, CG15362, CG15365, CG15375, CG15387, CG15404, CG15432, CG15435, CG1544,
CG15445, CG15482, CG15514, CG15517, CG15528, CG15530, CG15533, CG15536, CG15561, CG15601, CG15602, CG15706, CG15715, CG1572, CG15739, CG15747, CG1575, CG15771, CG15814, CG1582, CG15822, CG15824, CG15877, CG15916, CG1598,
CG1607, CG1620, CG1622, CG1628, CG1632, CG1636, CG1637, CG1640, CG1648, CG1663, CG16700, CG1671, CG16711, CG16753, CG1677, CG16868, CG16888, CG16903, CG16953, CG16972, CG16989, CG17002, CG17019, CG17065, CG17068,
CG17078, CG17110, CG17127, CG17141, CG17145, CG17202, CG17221, CG17224, CG17233, CG17249, CG17264, CG17271, CG17327, CG17385, CG17486, CG17490, CG1750, CG17528, CG17544, CG17570, CG17574, CG17597, CG17598, CG17600, CG17625,
CG17636, CG1764, CG17646, CG17652, CG17660, CG17681, CG17683, CG17721, CG17734, CG17746, CG17834, CG17841, CG17855, CG17883, CG1792, CG17977, CG18011, CG18081, CG1812, CG18135, CG18259, CG18262, CG18273, CG18343, CG18418,
CG18428, CG18508, CG18528, CG18549, CG18596, CG18659, CG18661, CG18766, CG18809, CG1896, CG1902, CG1910, CG1941, CG1943, CG1965, CG1983, CG1998, CG2003, CG2006, CG2017, CG2059, CG2082, CG2124, CG2147, CG2186,
CG2202, CG2211, CG2218, CG2224, CG2225, CG2246, CG2260, CG2310, CG2321, CG2519, CG2604, CG2614, CG2641, CG2656, CG2685, CG2691, CG2701, CG2765, CG2767, CG2790, CG2794, CG2852, CG2865, CG2875, CG2887,
CG2889, CG2909, CG2924, CG2926, CG2931, CG2991, CG2993, CG30001, CG30010, CG30015, CG30020, CG30022, CG30046, CG30059, CG3008, CG3009, CG30096, CG30099, CG30105, CG30120, CG30122, CG30156, CG30159, CG30161, CG3021,
CG30289, CG30291, CG30338, CG30349, CG3036, CG30377, CG30379, CG3038, CG30380, CG30383, CG30389, CG30394, CG3040, CG30414, CG30427, CG30428, CG30440, CG3045, CG30466, CG30467, CG30484, CG30496, CG3061, CG3085, CG31021,
CG31038, CG3104, CG31041, CG31064, CG31075, CG31100, CG31122, CG31125, CG31126, CG31140, CG31141, CG31145, CG31211, CG31223, CG31224, CG31229, CG31278, CG31279, CG31287, CG31368, CG31381, CG31388, CG31457, CG3149, CG31493,
CG31495, CG31510, CG31516, CG31522, CG3156, CG31612, CG31626, CG3163, CG31635, CG31636, CG31637, CG31650, CG3168, CG31688, CG31705, CG31710, CG31729, CG31743, CG31751, CG31776, CG31798, CG31808, CG31810, CG31886, CG31898,
CG31908, CG31915, CG31917, CG31928, CG31957, CG31974, CG31998, CG32017, CG32022, CG32037, CG32061, CG32066, CG32069, CG32091, CG32100, CG32107, CG32176, CG32195, CG32221, CG3224, CG32249, CG3225, CG3226, CG32262, CG32263,
CG32264, CG32267, CG32269, CG32270, CG32280, CG32301, CG32318, CG32344, CG32365, CG32369, CG32409, CG32425, CG32436, CG32440, CG32452, CG32473, CG32483, CG32485, CG32486, CG32500, CG32512, CG3253, CG32533, CG32536, CG32537,
CG32547, CG32554, CG32573, CG32590, CG32645, CG32679, CG32695, CG32700, CG32756, CG32767, CG3277, CG32772, CG32795, CG3281, CG32812, CG32814, CG32832, CG32856, CG32982, CG33017, CG33062, CG3308, CG33080, CG3309, CG33095,
CG33096, CG33111, CG33116, CG33144, CG33155, CG33158, CG33169, CG33170, CG33172, CG33177, CG33203, CG33217, CG33228, CG33229, CG33272, CG33298, CG3335, CG3337, CG33453, CG33465, CG33474, CG33493, CG33494, CG3358, CG33626,
CG33632, CG33635, CG33672, CG33679, CG33695, CG33792, CG33932, CG33947, CG33964, CG33981, CG33995, CG34001, CG34005, CG34015, CG34033, CG34039, CG34054, CG3407, CG34126, CG34132, CG34133, CG34149, CG34159, CG34163, CG34164,
CG34195, CG34199, CG34200, CG34203, CG34210, CG34244, CG34250, CG34253, CG34288, CG34290, CG34293, CG34299, CG34308, CG34310, CG34313, CG34315, CG34345, CG34347, CG34348, CG34355, CG3436, CG3437, CG34376, CG34396, CG34404,
CG34417, CG34447, CG34457, CG3500, CG3505, CG3511, CG3520, CG3534, CG3548, CG3552, CG3556, CG3558, CG3587, CG3594, CG3618, CG3625, CG3626, CG3631, CG3632, CG3634, CG3638, CG3651, CG3655, CG3662, CG3663,
CG3679, CG3698, CG3704, CG3726, CG3744, CG3760, CG3764, CG3777, CG3793, CG3808, CG3817, CG3847, CG3857, CG3862, CG3894, CG3902, CG3909, CG3918, CG3961, CG40045, CG40228, CG4042, CG4049, CG4069, CG4098,
CG4101, CG41099, CG41128, CG4119, CG41378, CG4174, CG4199, CG4210, CG42232, CG42238, CG42245, CG42258, CG42260, CG42268, CG4230, CG42306, CG42324, CG42327, CG42331, CG42340, CG42353, CG42360, CG42361, CG4238, CG4239,
CG42445, CG42495, CG42496, CG42497, CG42512, CG42516, CG42526, CG42535, CG42536, CG42542, CG42568, CG42613, CG42637, CG42663, CG4267, CG42673, CG42674, CG42680, CG42699, CG42714, CG42724, CG42788, CG42806, CG4281, CG42813,
CG4282, CG42832, CG4291, CG4293, CG4294, CG4297, CG43062, CG43072, CG43078, CG43102, CG43110, CG43155, CG43163, CG43229, CG43245, CG43293, CG43322, CG43346, CG43367, CG4338, CG4360, CG4364, CG43658, CG43736, CG43737,
CG43739, CG43844, CG43886, CG43954, CG44000, CG44001, CG44194, CG44249, CG44286, CG44325, CG4440, CG4476, CG44774, CG4497, CG4502, CG45049, CG45060, CG45069, CG45085, CG45086, CG45087, CG45088, CG45092, CG45263, CG4554,
CG45544, CG4565, CG4598, CG4610, CG4612, CG4615, CG4627, CG4630, CG46306, CG46309, CG46311, CG46312, CG46321, CG4678, CG4679, CG4707, CG4733, CG4751, CG4806, CG4820, CG4822, CG4853, CG4860, CG4896, CG4927,
CG4949, CG4951, CG4970, CG4972, CG4975, CG4984, CG4991, CG5004, CG5021, CG5033, CG5043, CG5068, CG5080, CG5087, CG5098, CG5112, CG5114, CG5131, CG5149, CG5180, CG5181, CG5196, CG5214, CG5250, CG5262,
CG5273, CG5290, CG5292, CG5339, CG5359, CG5412, CG5439, CG5447, CG5455, CG5478, CG5510, CG5515, CG5532, CG5535, CG5541, CG5567, CG5569, CG5592, CG5608, CG5653, CG5674, CG5676, CG5715, CG5721, CG5726,
CG5757, CG5767, CG5776, CG5787, CG5793, CG5805, CG5823, CG5828, CG5877, CG5885, CG5886, CG5902, CG5913, CG5938, CG5953, CG5961, CG5973, CG5989, CG6000, CG6006, CG6023, CG6040, CG6051, CG6073, CG6094,
CG6106, CG6126, CG6153, CG6154, CG6163, CG6178, CG6191, CG6195, CG6230, CG6231, CG6236, CG6282, CG6287, CG6294, CG6299, CG6310, CG6324, CG6325, CG6329, CG6340, CG6345, CG6409, CG6418, CG6420, CG6421,
CG6425, CG6428, CG6429, CG6443, CG6465, CG6470, CG6479, CG6511, CG6550, CG6583, CG6602, CG6607, CG6610, CG6621, CG6638, CG6650, CG6654, CG6659, CG6683, CG6685, CG6686, CG6693, CG6695, CG6700, CG6707,
CG6724, CG6726, CG6729, CG6761, CG6766, CG6788, CG6791, CG6833, CG6843, CG6878, CG6891, CG6923, CG6927, CG6928, CG6933, CG6961, CG6962, CG6966, CG6983, CG7006, CG7029, CG7044, CG7049, CG7071, CG7083,
CG7101, CG7120, CG7130, CG7137, CG7148, CG7149, CG7156, CG7168, CG7218, CG7227, CG7231, CG7275, CG7322, CG7341, CG7369, CG7379, CG7420, CG7430, CG7458, CG7460, CG7483, CG7484, CG7488, CG7506, CG7509,
CG7518, CG7536, CG7544, CG7546, CG7564, CG7600, CG7601, CG7632, CG7650, CG7655, CG7656, CG7692, CG7694, CG7707, CG7737, CG7739, CG7741, CG7744, CG7747, CG7766, CG7772, CG7785, CG7789, CG7824, CG7878,
CG7879, CG7881, CG7900, CG7906, CG7920, CG7943, CG7945, CG7963, CG7966, CG7970, CG7974, CG7985, CG7987, CG7991, CG7997, CG8001, CG8003, CG8004, CG8010, CG8026, CG8031, CG8034, CG8036, CG8051, CG8064,
CG8067, CG8087, CG8089, CG8097, CG8132, CG8135, CG8173, CG8176, CG8187, CG8188, CG8191, CG8195, CG8230, CG8237, CG8243, CG8249, CG8281, CG8306, CG8312, CG8314, CG8326, CG8353, CG8360, CG8366, CG8372,
CG8389, CG8399, CG8405, CG8414, CG8420, CG8435, CG8460, CG8461, CG8468, CG8475, CG8478, CG8490, CG8500, CG8516, CG8520, CG8531, CG8569, CG8578, CG8611, CG8613, CG8620, CG8635, CG8642, CG8671, CG8673,
CG8675, CG8677, CG8679, CG8726, CG8728, CG8765, CG8768, CG8778, CG8788, CG8814, CG8818, CG8834, CG8837, CG8839, CG8841, CG8858, CG8861, CG8891, CG8892, CG8908, CG8924, CG8927, CG8939, CG8950, CG9003,
CG9004, CG9008, CG9018, CG9030, CG9084, CG9107, CG9114, CG9135, CG9150, CG9171, CG9175, CG9215, CG9231, CG9257, CG9281, CG9286, CG9300, CG9304, CG9328, CG9330, CG9344, CG9356, CG9380, CG9386, CG9393,
CG9399, CG9406, CG9416, CG9436, CG9471, CG9485, CG9515, CG9547, CG9577, CG9586, CG9588, CG9590, CG9609, CG9626, CG9630, CG9643, CG9662, CG9663, CG9674, CG9706, CG9752, CG9776, CG9784, CG9795, CG9799,
CG9801, CG9839, CG9853, CG9875, CG9886, CG9896, CG9902, CG9919, CG9920, CG9921, CG9922, CG9932, CG9951, CG9967, CG9986, CG9988, CG9992, chb, Chchd2, Chchd3, Chd1, Chd3, Chd64, CheA56a, CheB42c,
CheB93b, cher, CHES-1-like, Chi, chic, chico, chif, chinmo, chk, ChLD3, chm, CHMP2B, chn, CHOp24, Chpf, Chrac-14, Chrac-16, chrb, Chro, Cht2, CIA30, CIAPIN1, cib, cic, cindr,
Cip4, Cipc, Cirl, Ciz1, ck, Cka, CkIalpha, CkIIalpha-i1, CkIIbeta, ckn, Cks30A, Claspin, Clc, Clic, CLIP-190, Cln3, Cln7, ClpX, clu, cm, cmb, cmet, Cmtr1, cn, cN-IIIB,
Cnb, cnc, cni, cnir, cnn, cno, CNT2, Cnx99A, Col4a1, colt, comm, comm2, cona, Cont, conv, Coq2, Coq4, Coq5, Coq7, Coq9, cora, CoRest, Corin, corn, coro,
corolla, Cortactin, corto, cos, COX5A, COX5B, COX6B, COX7A, COX7AL2, COX7B, COX7C, COX8, Cp110, Cp190, cpa, cpb, Cpes, cpo, Cpr, Cpr60D, Cpr62Ba, Cpsf100, Cpsf160, Cpsf6, Cpsf73,
CPT2, CR31958, CR33221, CR33222, CR33318, CR33319, CR42875, CR43142, CR43158, CR44003, CR44383, CR44839, CR45033, CR45315, CR45716, crb, CrebA, CrebB, Creld, crim, Crk, crm, croc, crok, CROT,
crp, Crtc, Csl4, CSN3, CSN4, CSN5, CSN6, CSN7, Csp, CstF64, csw, ct, cta, CtBP, Ctf4, Ctl1, Ctl2, Ctns, ctp, Ctr1A, Ctr9, CtsB, CtsF, CtsL1, Cubn2,
cue, cuff, Cul1, Cul2, Cul3, Cul4, Cul5, cutlet, cv-2, cv-d, cwo, cyc, CycA, CycB, CycB3, CycC, CycD, CycE, CycG, CycH, CycK, CycT, CycY, Cyfip, CYLD,
Cyp1, cyp33, Cyp40, Cyp4e2, Cyp6a16, Cyp6a2, Cyp6a20, Cyp6a22, Cyp6a9, Cyp6u1, Cypl, cyr, CysRS, cyst, Cyt-b5, Cyt-c-p, D12, D19B, D2hgdh, d4, da, DAAM, Dab, dachs, Dad,
dah, dao, Dap160, dare, Dark, Daxx, Dbp21E2, Dbp73D, Dbp80, Dci, dco, Dcp-1, Dcps, Dcr-2, DCTN3-p24, DCTN5-p25, Dd, Ddrgk1, Deaf1, Dek, Delta, Der-1, Det, Df31, Dg,
Dgat2, Dgk, Dgkepsilon, dgo, Dgp-1, dgrn, dgt1, dgt6, Dh44-R2, Dhc36C, Dhc64C, dhd, Dhdds, Dhit, Dhpr, Dhps, Dhx15, dia, Diap1, Diap2, Dic1, didum, Diedel, Dif, Dim1,
Dip-B, DIP-epsilon, DIP1, DIP2, Dis3, disco-r, dj-1beta, Dlc90F, Dlg5, Dlic, Dlip2, dlp, dlt, dmGlut, dmpd, dmrt93B, dmt, Dmtn, DnaJ-1, DnaJ-60, dnc, dnr1, dnt, Doa, dob,
Doc2, dock, dod, Dok, Dolk, dome, dor, Dp, Dp1, dpa, DPCoAC, Dph2, Dph4, Dph5, Dpit47, Dpm1, Dpm3, dpp, DppIII, dpr1, dpr18, dpr2, dpr20, Dr, Drat,
dre4, Drep2, Drgx, drl, drn, Dronc, drongo, Drp1, drpr, Drsl4, Drsl6, Dscam1, dsd, Dsp1, dsx, dtn, Dtwd2, Duba, DUBAI, dup, Dus1, Dus3, dUTPase, dve, dwg,
dx, Dyb, Dyrk2, Dyrk3, Dys, E(bx), E(Pc), e(r), E(spl)mbeta-HLH, E(var)3-9, e(y)3, E23, E2f1, E5, ea, Eaf, Eaf6, eag, eas, east, Eb1, ebi, ebo, ec, ecd,
Echs1, EcR, Edem1, Edg84A, edl, EDTP, eEF1alpha1, eEF1beta, eEF1delta, eEF1gamma, eEF2, eEF5, Efa6, eff, Efr, Egfr, Egfrap, egg, egh, egl, Eglp1, Eglp4, Egm, Eh, Ehbp1,
eIF1, eIF2A, eIF2alpha, eIF2Bbeta, eIF2Bdelta, eIF2Bepsilon, eIF2beta, eIF3a, eIF3b, eIF3c, eIF3d1, eIF3f1, eIF3h, eIF3k, eIF4A, eIF4B, eIF4E1, eIF4EHP, eIF4G1, eIF4G2, eIF4H1, eIF5, eIF5B, eIF6, Eip63E,
Eip74EF, Eip75B, Eip78C, elav, elB, elm, EloB, EloC, Elp2, Elp6, Elys, emb, emc, EMC1, EMC2A, EMC4, EMC5, EMC6, EMC7, EMRE, ems, en, ena, EndoA, EndoGI,
endos, ENGase, Eno, Enoph, Ent1, Ent2, Eo, Eogt, Eph, Ephrin, Ercc1, eRF1, eRF3, ergic53, erm, Ero1L, ERp44, ERR, Es2, esc, esn, Esyt2, Etfb, Ets21C, Ets96B,
Ets97D, Evi5, ewg, ex, exd, Exn, Exo84, exu, ey, eyg, fab1, Faf2, fal, FAM21, Fam92, Fancd2, FANCI, Fancm, fand, Fas1, Fas2, FASN1, Fatp1, Fatp3, fax,
FBgn0003888, FBgn0014002, FBgn0015393, FBgn0021818, FBgn0022772, FBgn0025683, FBgn0026370, FBgn0028336, FBgn0028974, FBgn0029082, FBgn0029899, FBgn0030170, FBgn0030294, FBgn0031842, FBgn0032361, FBgn0033356, FBgn0033465, FBgn0034496, FBgn0035707, FBgn0036125, FBgn0037010, FBgn0037636, FBgn0038035, FBgn0038341, FBgn0038421,
FBgn0039177, FBgn0039450, FBgn0039959, FBgn0050497, FBgn0052226, FBgn0053199, FBgn0058178, FBgn0082953, FBgn0086047, FBgn0259234, FBgn0259700, FBgn0259704, FBgn0259705, FBgn0259979, FBgn0260441, FBgn0261014, FBgn0262511, FBgn0263039, FBgn0263740, FBgn0263755, FBgn0264751, FBgn0264816, FBgn0265180, FBgn0265191, FBgn0265193,
FBgn0265434, FBgn0266452, FBgn0266526, FBgn0284250, FBgn0285962, Fbl6, fbp, FBXO11, Fbxo42, Fcp1, Fdx2, FeCH, Fem-1, Fen1, feo, FER, Fer2LCH, Fer3, Fgop2, Fhos, Fib, Fibp, Fic, Fign, Fili,
Fis1, Fit1, Fitm, Fkbp12, Fkbp14, Fkbp39, Fkbp59, fl(2)d, Flad1, FLASH, flfl, fliI, Flo2, flw, Fmo-2, Fmr1, fng, fog, foi, fok, for, form3, FoxK, foxo, fra,
fray, frc, FRG1, frj, Frl, frtz, fs(1)h, fs(1)K10, fs(1)N, fs(1)Yb, Fsn, ftz-f1, fu, Fuca, FucT6, FucTB, Fur1, fwd, fwe, fy, fz, fz2, fz3, fz4, fzr,
fzy, g, G9a, GABPI, Gadd45, Gale, galectin, Galk, galla-1, galla-2, Galphai, Galphao, Galphaq, gammaTub23C, Gapdh1, Gar1, garz, Gasz, GatB, GatC, Gbeta13F, Gbeta5, Gbeta76C, Gbs-70E, Gclc,
Gclm, GCS1, GCS2alpha, GCS2beta, Gdap2, Gdh, Gdi, gdl, gdl-ORF39, Ge-1, GEFmeso, Gem2, Gem3, geminin, Gen, Gfat2, gfzf, Gga, Ggamma1, Ggamma30A, gig, GIIIspla2, GILT1, Gint3, Gip,
Girdin, gish, Git, Gk2, gkt, GLaz, GlcAT-S, glec, Glg1, Gli, GlnRS, glo, Glo1, glob1, GLS, glu, GluProRS, Glut4EF, Glyp, Glys, GM130, Gmap, GMF, Gmppb, Gnf1
